Set: regulation of cellular macromolecule biosynthetic process (GO:2000112)
Species: Caenorhabditis elegans
Database: WormEnrichr library Coexpression Predicted GO Biological Process 2018
Set type: genes predicted for the term from their co-expression with genes already linked to it

Genes (132):
afd-1, alg-2, ama-1, ani-1, apc-1, apc-17, apr-1, atm-1, bet-1, bmk-1, cam-1, capg-1, cbp-1, ccar-1, cdc-25.2, cdh-3, cdh-4, ced-11, ceh-44, cfz-2, chd-3, cls-3, cmtr-1, cnt-2, coh-1,
cpsf-1, crb-1, csk-1, daf-19, dpy-22, dpy-27, dpy-28, ebax-1, efn-4, egl-27, egl-46, emb-5, epg-7, evl-14, eya-1, F14B4.1, gcn-2, gei-4, grdn-1, hcp-6, him-1, hmp-1, hmr-1, icp-1, lat-1,
ldb-1, let-363, let-418, let-502, let-526, let-711, let-765, lex-1, lgl-1, lin-13, lin-38, lsy-12, mab-20, magi-1, mcd-1, mel-11, mel-28, mep-1, mes-3, mrck-1, mtm-3, npp-21, npp-3, npp-6, nsy-1,
nurf-1, pbrm-1, phf-10, pkn-1, pole-1, pqe-1, pqn-80, prp-8, ptp-3, rbr-2, rgr-1, rin-1, sam-10, sax-2, sax-3, sax-7, scc-2, scc-3, sdc-1, sdc-3, sdn-1, set-16, sftb-1, sma-1, smc-4,
smk-1, snrp-200, soap-1, sop-2, sor-1, spat-3, spc-1, spdl-1, spr-5, spt-5, src-1, ssl-1, sup-26, sur-2, swsn-1, syd-2, taf-1, tam-1, teg-4, ten-1, tol-1, top-2, tra-2, trr-1, ubr-5,
unc-40, unc-71, unc-84, vab-1, wnk-1, xpo-1, zfp-1
